Gene list: ZC3HC1
Species: Homo sapiens
Database: Enrichr library BioPlex 2017
Set type: proteins that physically interact with the named protein or belong to its complex
Resource: http://bioplex.hms.harvard.edu/

Genes (12):
SASS6, TPR, ATP6V1C2, GRN, TAFA3, GPX7, ETNPPL, NXF2B, MINDY3, PLK1, SALL2, SRBD1
